Gene list: West Syndrome
Species: Homo sapiens
Database: Harmonizome dataset DisGeNET Gene-Disease Associations
Link: https://www.disgenet.org/browser/0/1/0/C0037769
Set type: disease
Association: gene-disease associations curated from genetic association studies
Measurement: genetic association by data aggregation from genome-wide association and other genetic association studies

Genes (143):
SLC25A22, KCNJ6, KCNT1, RFT1, PIGQ, PIGA, PRRT2, RARS2, CACNA2D1, ACTB, SOS1, PNPO, ABAT, NGLY1, AKT3, CLCN4, PDCD6IP, KCNT2, MT-ND6, FARS2, AARS1, AIMP2, CSNK1E, MBD5, GRIN2A,
GNB1, PAFAH1B1, ALG13, TSC2, DNM1, FGF12, SCN1A, IFNG, MTOR, DPYS, LAMA2, CRHR1, NR2F1, WDR45, NGF, ARFGEF2, SPTAN1, HIBCH, TRIM8, ARC, DEPDC5, ST3GAL3, TLK2, STXBP1, IL2RG,
GUF1, POMC, HNRNPU, PHACTR1, MC2R, ZNHIT3, SORCS3, DLX5, TWIST1, FOXG1, CTNNB1, CNPY3, UBA5, PMM2, NR3C1, PIGW, DNMT3A, CHD2, MAGI2, SIK1, CASK, SKI, PARS2, NDP, TSC1,
LINC02210-CRHR1, GABRB2, MC4R, IARS2, PLCB1, KCNA1, TIMM50, MEF2C, DCX, KCNAB2, YWHAG, CFL1, MT-ATP6, GRIN1, NTRK2, TUBA8, KCNQ2, PDHA1, KIF1A, DLG3, TBCD, PTCH1, FBN1, HSD17B4, MT-ND2,
KPNA7, MECP2, SLC6A4, ATXN2, C5AR1, SCN3A, MT-ND3, SLC35A2, GABRA1, PPP1CB, FLNA, HDAC4, TBL1XR1, SPTBN2, MT-ND4, BTD, BRWD3, SLC19A3, CDKL5, GABRB3, IGF1, ABCB1, RASGRF1, APC, PIGP,
MT-ND1, UPB1, MT-ND5, GNAO1, WDR62, ARX, PNKP, TCOF1, TBC1D24, SLC1A4, SCN2A, CRH, GRIN2B, ATG10, ITGA2B, KCNJ11, C5, NEUROD2
